# protein binding (part 13 of 15)

Organism: Arabidopsis thaliana
Source: Gene Ontology annotations
Aspect: molecular function
Further genes annotated only to more specific terms: 1285
Evidence codes: IDA direct assay; IPI physical interaction

Binding to a protein.

Genes annotated directly, continued:
- SLT1: enables, IPI with NDL1 PMID:34571915
- FBS1: enables, IPI with AT2G38630 PMID:34686037; IPI with AT3G54190 PMID:34686037
- CRR28: enables, IPI with AT3G20930 PMID:23487777; IPI with VAR3 PMID:25768119
- AT3G22275: enables, IPI with TPL PMID:25846245; IPI with MYC2 PMID:25846245
- HOS1: enables, IPI with ICE1 PMID:16702557; IPI with FVE PMID:22960247; IPI with ICE1 PMID:22960247; IPI with FLK PMID:22960247; 1 more
- PLDDELTA: enables, IPI with SYP121 PMID:31597687
- GRP3S: enables, IPI with WAK1 PMID:11335717
- AT3G57730: enables, IPI with ZAR1 PMID:26355215
- AT1G07650: enables, IPI with LRR XI-23 PMID:29320478; IPI with AT1G35710 PMID:29320478; IPI with AT1G17230 PMID:29320478
- SAUR26: enables, IPI with AT5G02760 PMID:31127632
- RIN3: enables, IPI with RPM1, RPS2 PMID:16212605; IPI with RPM1 PMID:16212605
- ADA2A: enables, IPI with HAG1 PMID:16603259; IPI with MYB70 PMID:28650476; IPI with TCP14 PMID:28650476; IPI with HAG1 PMID:28650476; 5 more
- SPK1: enables, IPI with ABI4 PMID:17267444; IPI with ABI2 PMID:17267444; IPI with ABI1 PMID:17267444; IPI with ABI3 PMID:17267444; 13 more
- ORC2: enables, IPI with ORC5 PMID:16179646; IPI with ORC4 PMID:16179646; IPI with ORC6 PMID:16179646; IPI with RGL3 PMID:32612234
- HB21: enables, IPI with HB23 PMID:16428600; IPI with HB25 PMID:16428600; IPI with HB33 PMID:16428600; IPI with HB22 PMID:16428600; 22 more
- AT2G41970: enables, IPI with RCAR3 PMID:35388459; IPI with PYR1 PMID:35388459; IPI with PYL2 PMID:35388459; IPI with PYL1 PMID:35388459; 1 more
- TIF3H1: enables, IPI with EIF3C PMID:15548739; IPI with COP9 PMID:15548739; IPI with FUS6 PMID:15548739; IPI with FUS5 PMID:15548739; 5 more
- RBCS1A: enables, IPI with MYB73 PMID:32612234; IPI with TIFY8 PMID:32612234
- AT4G16190: enables, IPI with SBP1 PMID:35067295; IPI with ATX1 PMID:40162956
- KLCR1: enables, IPI with IQD1 PMID:23204523; IPI with FRA1 PMID:32487563
- EX2: enables, IPI with CLPC1 PMID:35065075
- VAM3: enables, IPI with SGR4 PMID:12815100; IPI with SGR4 PMID:24556609
- KAPP: enables, IPI with UniProtKB:O49974 PMID:10393905; IPI with CLV1 PMID:10393905; IPI with GRF2 PMID:19452453; IPI with CRK6 PMID:9263453; 2 more
- AT5G43820: enables, IPI with TIFY8 PMID:32612234
- NLM1: enables, IPI with PSBR PMID:21798944; IPI with AT1G80170 PMID:21798944; IPI with SYP31 PMID:21798944; IPI with AT1G28250 PMID:21798944; 2 more
- PRP39: enables, IPI with AT5G19350 PMID:34791475
- ACS9: enables, IPI with ETO1 PMID:18808454; IPI with EOL1 PMID:18808454
- FRS11: enables, IPI with SAP10 PMID:28650476
- HB27: enables, IPI with HB23 PMID:16428600; IPI with ZFHD1 PMID:16428600; IPI with MIF3 PMID:21059647; IPI with MIF1 PMID:21059647; 3 more
- SCAR4: enables, IPI with SPK1 PMID:17267444
- BRCA1: enables, IPI with UniProtKB:F4I443 PMID:16957774
- DCL4: enables, IPI with DRB4 PMID:15821876; IPI with UniProtKB:Q8H1D4 PMID:15821876
- EDS1 (alpha/beta-Hydrolases superfamily protein): enables, IPI with PAD4 (occurs in nucleus) PMID:11574472; IPI with SAG101 PMID:16040633; IPI with PAD4 PMID:16040633; IPI with SAG101 PMID:21434927; 10 more
- AT1G76070: enables, IPI with BRX PMID:32612234
- RMA2: enables, IPI with ABP1 PMID:20152813
- TT8: enables, IPI with TT2 PMID:15255866; IPI with TTG1 PMID:15255866; IPI with MYBL2 PMID:15361138; IPI with PAP1 PMID:15361138; 10 more
- AT1G24650: enables, IPI with AT2G02780 PMID:29320478; IPI with BAM3 PMID:29320478; IPI with AT1G51810 PMID:29320478; IPI with RKL1 PMID:29320478; 1 more
- SAM-2: enables, IPI with GRF3 PMID:21094157
- AT1G52670: enables, IPI with AT3G56130 PMID:27559025; IPI with BCCP2 PMID:27559025; IPI with CAC1 PMID:27559025
- WRKY60: enables, IPI with WRKY18 PMID:16603654; IPI with WRKY40 PMID:16603654; IPI with WRKY18 PMID:21798944; IPI with AT5G52650 PMID:21798944; 9 more
- AT1G27190: enables, IPI with SRF3 PMID:29320478; IPI with ERL2 PMID:29320478; IPI with SUB PMID:29320478; IPI with SARK PMID:29320478; 6 more
- HCF106 (Bacterial sec-independent translocation protein mttA/Hcf106): enables, IPI with PSB29 PMID:27744298
- CMPG1 (CYS, MET, PRO, and GLY protein 1): enables, IPI with MYB73 PMID:32612234; IPI with BRX PMID:32612234; IPI with BIM1 PMID:32612234
- CBF1: enables, IPI with ADA2B PMID:16603259; IPI with GRF1 PMID:28344081; IPI with GRF3 PMID:28344081; IPI with GRF5 PMID:28344081; 4 more
- RDM1: enables, IPI with DMS3 PMID:20409711; IPI with DRD1 PMID:20409711; IPI with NRPB1 PMID:20410883; IPI with DRM2 PMID:20410883; 1 more
- RGL1 (RGA-like 1): enables, IPI with GID1C PMID:16709201; IPI with GID1B PMID:16709201; IPI with GID1A PMID:16709201; IPI with GID1C PMID:18216856; 23 more
- HB18: enables, IPI with HAT1 PMID:28650476; IPI with HAT2 PMID:28650476; IPI with HAT3 PMID:28650476; IPI with HAT9 PMID:28650476; 3 more
- RTFL18: enables, IPI with BSK6, BSK3 PMID:37898648
- AT2G31040: enables, IPI with atpF PMID:24664203; IPI with atpH PMID:24664203
- TAFII59: enables, IPI with HAG1 PMID:33737195
- RGL3: enables, IPI with GID1C PMID:18216856; IPI with GID1B PMID:18216856; IPI with GID1A PMID:18216856; IPI with BZO2H3 PMID:32612234; 21 more
- MYB39: enables, IPI with KNAT1 PMID:32612234
- PLDBETA2: enables, IPI with TCP9 PMID:32612234; IPI with TCP15 PMID:32612234; IPI with AT5G23280 PMID:32612234; IPI with AT1G35560 PMID:32612234
- PP2A-4: enables, IPI with SIC PMID:26888284
- AUG7: enables, IPI with AUG4 PMID:22505726; IPI with AUG2 PMID:22505726; IPI with AUG1 PMID:22505726; IPI with GLR2.4 PMID:22505726; 3 more
- cPT1: enables, IPI with LEW1 PMID:34778961
- AT4G33660: enables, IPI with AT2G33520 PMID:29272523; IPI with WIH1 PMID:29272523; IPI with AT2G32210 PMID:29272523
- SFC: enables, IPI with DL1 (occurs in Golgi apparatus) PMID:15923323; IPI with FKD1 PMID:19363154
- RPN12a: enables, IPI with EIF3E PMID:19704582; IPI with KNAT1 PMID:32612234; IPI with AT1G35560 PMID:32612234
- SCO2: enables, IPI with CAB3 PMID:22040291; IPI with LHB1B2 PMID:22040291
- AT3G18210: enables, IPI with MYB73 PMID:32612234; IPI with TGA3 PMID:32612234; IPI with UniProtKB:Q8H1P9 PMID:32612234
- AT2G41840: enables, IPI with MBD6 PMID:28229965
- SRS6: enables, IPI with SRS4 PMID:28650476
- RGLG4 (Ca(2)-dependent phospholipid-binding protein (Copine) family): enables, IPI with GLB3 PMID:27497447; IPI with UBC30 PMID:27497447; IPI with GRXS17 PMID:27497447
- AT2G47210: enables, IPI with TAF14; IPI with AT3G24870; IPI with AT3G24880; IPI with GAS41; 3 more
- PANK2: enables, IPI with GRF2 PMID:19452453; IPI with KIN10 PMID:39307424
- ARF8: enables, IPI with IAA19 PMID:14729917; IPI with IAA19 PMID:21734647; IPI with IAA2 PMID:21734647; IPI with IAA19 PMID:28650476; 1 more
- AT1G44810: enables, IPI with AT4G00238 PMID:28650476
- IAA9: enables, IPI with IAA16 PMID:21734647; IPI with IAA19 PMID:21734647; IPI with ATAUX2-11 PMID:21734647; IPI with IAA1 PMID:21734647; 41 more
- AT5G10150 (UPSTREAM OF FLC protein (DUF966)): enables, IPI with AN PMID:32004461
- CAF2 (RNA-binding CRS1 / YhbY (CRM) domain-containing protein): enables, IPI with AT5G46580 PMID:34884441
- SWEET10: enables, IPI with SWEET8 PMID:24027245
- CCP2: enables, IPI with MYB73 PMID:32612234
- AT1G67190 (F-box/RNI-like superfamily protein): enables, IPI with SK4 PMID:23166809; IPI with SKP1 PMID:23166809; IPI with AT5G42190 PMID:23166809
- AT5G32450: enables, IPI with ACD11 PMID:30703564
- AT4G24100: enables, IPI with AT5G14720 PMID:38513700
- SHM1: enables, IPI with GLU1 (occurs in mitochondrion) PMID:19223513; IPI with UBP16 PMID:23232097
- SUMO2: enables, IPI with SCE1 PMID:21413927
- ACHT3: enables, IPI with GRF2 PMID:19452453
- SGR4: enables, IPI with SYP21 (occurs in trans-Golgi network) PMID:10397763; IPI with VAM3 PMID:12815100; IPI with AT5G11710 PMID:16905657; IPI with VAM3 PMID:24556609; 2 more
- PKT3: enables, IPI with PEX7 PMID:32612234
- AT1G58110: enables, IPI with PHV PMID:28650476
- AT3G26000: enables, IPI with SKP1, AT5G42190 PMID:26386272; IPI with RCAR3 PMID:26386272
- FEI2 (Leucine-rich repeat protein kinase family protein): enables, IPI with AT2G02780 PMID:29320478
- AT2G37540: enables, IPI with CER3 PMID:39753959
- PIN1 (Auxin efflux carrier family protein): enables, IPI with ABCB19 PMID:17237354; IPI with RGLG2 PMID:17586653; IPI with PID PMID:17889649; IPI with PID PMID:20080776; 4 more
- AT2G30540: enables, IPI with AHBP-1B PMID:22207719; IPI with TGA3 PMID:32612234; IPI with TGA1 PMID:32612234
- TAA1 (uncharacterized protein): enables, IPI with TAR1, AT3G23750 PMID:32015349
- DSS1(I): enables, IPI with BRCA2B PMID:16415210; IPI with BRCA2(IV) PMID:16415210
- APX1: enables, IPI with TRX3 PMID:15352244; IPI with TRX3 PMID:24833385
- MDO1: enables, IPI with STN1 PMID:23572541; IPI with STN1 PMID:27609839; IPI with CTC1 PMID:27609839
- CKB3: enables, IPI with CCA1 PMID:10535927; IPI with CCA1 PMID:14978263; IPI with CCA1 PMID:9724822
- LRL1: enables, IPI with AT1G49830 PMID:28650476; IPI with AT4G29100 PMID:28650476; IPI with AT1G03040 PMID:28650476
- AT3G61260: enables, IPI with GRF10 PMID:31575745; IPI with GRF10, GRF2, GRF1, GRF9 PMID:31575745; IPI with PCAP1 PMID:31657467
- CSK: enables, IPI with SIGA PMID:23754813
- OXS3: enables, IPI with AGL20 (occurs in nucleus) PMID:31540691
- CLV1: enables, IPI with KAPP PMID:10393905; IPI with GRF2 PMID:19452453; IPI with CLE2 PMID:19525968; IPI with CLV3 PMID:19525968; 27 more
- AT4G00990 (Transcription factor jumonji (jmjC) domain-containing protein): enables, IPI with RPN1A PMID:34197643
- AT3G27360: enables, IPI with VIM1 PMID:17242155
- RIN4: enables, IPI with RPM1 PMID:11955429; IPI with RPS2 PMID:12581526; IPI with NDR1 PMID:17012600; IPI with UniProtKB:Q88A90 PMID:20133879; 4 more
- bZIP43 (basic leucine-zipper 43): enables, IPI with BZIP34 PMID:17719007; IPI with BZIP61 PMID:17719007; IPI with BRC1 PMID:28650476; IPI with TRY PMID:28650476; 2 more
- ANT (Integrase-type DNA-binding superfamily protein): enables, IPI with ANL2 PMID:25564655; IPI with ATML1 PMID:25564655; IPI with PDF2 PMID:25564655; IPI with HDG2 PMID:25564655; 3 more
- AT2G05120: enables, IPI with RAE1 PMID:21189294
- AT3G04000: enables, IPI with AT4G13180 PMID:21798944
- SK12: enables, IPI with FKF1 PMID:14749489; IPI with EBF1 PMID:14749489; IPI with COI1 PMID:14749489; IPI with PXY PMID:24662460; 1 more
- ETG1: enables, IPI with MCM6 PMID:18528439; IPI with MCM5 PMID:18528439; IPI with PRL PMID:18528439; IPI with MCM4 PMID:18528439; 13 more
- OTLD1: enables, IPI with LDL1 PMID:21690391
- AT2G32070: enables, IPI with AT1G02080 PMID:31093672
- RAP2.7: enables, IPI with FKF1 PMID:25934507; IPI with CO PMID:25934507; IPI with CRY2 PMID:32661061; IPI with CRY2, CRY1 PMID:32661061; 1 more
- PFD3: enables, IPI with PFD6 PMID:19004800; IPI with GAI PMID:23583555; IPI with LSM8 PMID:32396196
- NF-YC13: enables, IPI with NF-YB11 PMID:28650476
- CRF4: enables, IPI with CRF7 PMID:21705390; IPI with CRF8 PMID:21705390; IPI with CRF5 PMID:21705390; IPI with CRF6 PMID:21705390; 5 more
- AT3G48390: enables, IPI with EIF4A1 PMID:29084871
- CIPK5: enables, IPI with CBL1 PMID:11115898; IPI with CBL1 PMID:14730064; IPI with CBL9 PMID:14730064; IPI with MYB70 PMID:32612234; 3 more
- AT4G31530: enables, IPI with LHCB2.2 PMID:32055052
- Tic20-I: enables, IPI with AT5G01590 PMID:23372012; IPI with emb1211 PMID:23372012; IPI with ycf1 PMID:23372012; IPI with UniProtKB:P56786 PMID:23372012
- NIT3: enables, IPI with THM1, NIT3, ATHM2 PMID:25293756
- AT5G03420: enables, IPI with AT1G27070 PMID:28684429
- ETL1: enables, IPI with SUVR2 PMID:25420628
- AT1G66650: enables, IPI with CDF2 PMID:24255109
- AT1G65090: enables, IPI with AT1G07985 PMID:35348751
- AT4G37880: enables, IPI with RanBPM PMID:22676313
- AT5G57460: enables, IPI with TPLATE PMID:24529374
- AT3G03000: enables, IPI with NHX1 PMID:16249341
- EYE: enables, IPI with AT1G31780 PMID:27448097; IPI with AT1G67930 PMID:27448097
- AUG6: enables, IPI with AUG4 PMID:22505726; IPI with AUG2 PMID:22505726; IPI with AUG1 PMID:22505726; IPI with GLR2.4 PMID:22505726; 3 more
- alpha-ADR: enables, IPI with AT2G43160 PMID:17277094; IPI with AT2G41980 PMID:32753431
- CYCB2;4: enables, IPI with AT1G48510 PMID:20706207; IPI with CKS1 PMID:20706207; IPI with CKS2 PMID:20706207; IPI with AT2G28330 PMID:20706207; 1 more
- AGP14: enables, IPI with NAC089 PMID:21798944
- MBR2: enables, IPI with UBC11 PMID:22992513; IPI with PFT1 PMID:22992513
- AT2G45730: enables, IPI with AT5G14600 PMID:34406456
- IRX1: enables, IPI with CESA4 PMID:19258017; IPI with IRX3 PMID:19258017; IPI with AT2G41770 PMID:27277162; IPI with AT3G57420 PMID:27277162
- AT3G61790: enables, IPI with AT5G49665 PMID:22122664; IPI with AT3G13672 PMID:24350984; IPI with AT1G20110 PMID:32753431; IPI with ELC PMID:32753431; 1 more
- CHC1 (SWIB/MDM2 domain superfamily protein): enables, IPI with SWI3C PMID:26106148; IPI with CHB3 PMID:26106148; IPI with TCP4 PMID:28650476; IPI with MYB73 PMID:32612234; 5 more
- AT3G06660: enables, IPI with GTE2, GTE7 PMID:40702784
- AT1G79640: enables, IPI with AT5G14720 PMID:38513700
- MEE62 (Leucine-rich repeat protein kinase family protein): enables, IPI with CAM1 PMID:14720124
- AT5G52220: enables, IPI with AT1G14810 PMID:20706207; IPI with AT2G05830 PMID:20706207; IPI with CKS1 PMID:20706207; IPI with AT2G44580 PMID:20706207; 3 more
- AT5G10980: enables, IPI with ESC PMID:24218605; IPI with HIRA PMID:25086063
- AT5G54360: enables, IPI with TCP4 PMID:28650476
- ATXR5: enables, IPI with PCNA1 PMID:16771839; IPI with CPSF30 PMID:41136675
- MPK18: enables, IPI with PHS1 (occurs in cytoplasm) PMID:19392697; IPI with GAI PMID:21798944; IPI with RGA1 PMID:21798944; IPI with MAPKKK20 PMID:28848569; 4 more
- AT5G02540: enables, IPI with CER3 PMID:39753959
- SAMBA: enables, IPI with AT1G29200 PMID:20706207; IPI with FTM1 PMID:20706207; IPI with GAPCP-1 PMID:20706207; IPI with PTAC17 PMID:20706207; 12 more
- CER10: enables, IPI with CB5-B PMID:30604175
- AT3G59000: enables, IPI with SK4 PMID:23166809
- AGB1: enables, IPI with GG1 (occurs in nuclear membrane) PMID:11121078; IPI with AGG2 PMID:11513956; IPI with DDB1A PMID:18223036; IPI with GP ALPHA 1 PMID:18326491; 11 more
- AUR2: enables, IPI with MYB73 PMID:32612234; IPI with RAP2.12 PMID:32612234
- UBA1A: enables, IPI with UBA2A PMID:12024044; IPI with UBP1B PMID:12024044; IPI with UBP1A PMID:12024044; IPI with TCP9 PMID:32612234; 7 more
- PIN1AT: enables, IPI with AGL20 (occurs in nucleus) PMID:20129060; IPI with AGL24 (occurs in nucleus) PMID:20129060
- AT3G49150: enables, IPI with SKP1 PMID:35817767
- RABH1c: enables, IPI with GC5 PMID:18182439
- STK: enables, IPI with SEP3 PMID:14555696; IPI with AGL16 PMID:15805477; IPI with SEP3 PMID:15805477; IPI with AGL15 PMID:15805477; 4 more
- HB-12 (homeobox 12): enables, IPI with TFIIB PMID:24531799
- SUVR1: enables, IPI with SUVR2 PMID:25420628; IPI with AT3G20010 PMID:25420628
- SAP: enables, IPI with SKP1 PMID:27048938; IPI with CUL1 PMID:27048938; IPI with PPD1 PMID:27048938; IPI with AT4G14720 PMID:27048938; 1 more
- NF-YC10: enables, IPI with NF-YB3 PMID:21798944; IPI with NF-YB3 PMID:25490919; IPI with DREB2A (occurs in nucleus) PMID:25490919; IPI with NF-YB6 PMID:25490919; 11 more
- AT1G12810: enables, IPI with NPR4 PMID:32612234
- AT3G57600: enables, IPI with WOX4 PMID:28650476; IPI with ERF8 PMID:32612234
- AT4G19330: enables, IPI with SKP1, SK11, AT5G42190
- DOR: enables, IPI with SK14 PMID:18835996; IPI with CUL1 PMID:18835996
- AT2G19080: enables, IPI with UniProtKB:O80413 PMID:17981999; IPI with UniProtKB:Q07185 (occurs in mitochondrion) PMID:17981999; IPI with UniProtKB:Q7DM06 PMID:17981999; IPI with UniProtKB:Q9LHE5 PMID:17981999; 1 more
- ERS2: enables, IPI with ETR1 PMID:18577522
- AT1G22490: enables, IPI with ATO PMID:28650476; IPI with KNAT1 PMID:32612234
- BEL10: enables, IPI with KNAT5 PMID:15781858; IPI with KNAT6 PMID:15781858; IPI with KNAT2 PMID:28650476; IPI with KNAT5 PMID:28650476; 3 more
- ACT7 (actin 7): enables, IPI with GRF2 PMID:19452453
- FIP1: enables, IPI with FRI PMID:19429606; IPI with UniProtKB:P0DH90 PMID:19429606
- KT2/3: enables, IPI with PP2CA PMID:11181729; IPI with PP2CA PMID:12034902; IPI with KAT1 PMID:12034902; IPI with KT1 PMID:12678562; 5 more
- TH9 (thioredoxin H-type 9): enables, IPI with BUD2 PMID:32612234
- EXT-like: enables, IPI with SKD1 PMID:17468262; IPI with VPS46.2 PMID:19304934; IPI with VPS46.1 PMID:20663085; IPI with UniProtKB:Q9LPN5 PMID:20663085; 7 more
- AT2G46810: enables, IPI with ICE1 PMID:30072714; IPI with DREB1A PMID:30072714
- MKK4: enables, IPI with MPK3 PMID:19513235; IPI with MPK6 PMID:19513235; IPI with BRX PMID:21798944; IPI with MPK3 PMID:21798944; 9 more
- ASL5: enables, IPI with AT1G04445 PMID:28650476; IPI with AT5G26749 PMID:28650476; IPI with LBD23 PMID:28650476; IPI with LBD13 PMID:28650476
- AT2G01330: enables, IPI with ADF2 PMID:12417710
- CPSF73-II (cleavage and polyadenylation specificity factor 73 kDa subunit-II): enables, IPI with CPSF100 PMID:16897494; IPI with CPSF100 PMID:18479511; IPI with CPSF30 PMID:19573236
- SAD1: enables, IPI with LSM6A PMID:32612234; IPI with MYB105 PMID:32612234
- WRKY62: enables, IPI with HD1 (occurs in nucleus) PMID:18776063; IPI with HD1 (occurs in nucleus) PMID:32612234
- EMB2296: enables, IPI with GRF2 PMID:19452453
- AT2G32650 (RmlC-like cupins superfamily protein): enables, IPI with MYB73 PMID:32612234
- HEC2: enables, IPI with SPT PMID:17855426; IPI with IND PMID:32612234; IPI with RGL2 PMID:32612234; IPI with GAI PMID:32612234; 5 more
- AXS2: enables, IPI with AXS1 PMID:32662159
- SWEET8: enables, IPI with SWEET17 PMID:24027245; IPI with SWEET7 PMID:24027245; IPI with SWEET4 PMID:24027245; IPI with SWEET6 PMID:24027245; 7 more
- IQD1: enables, IPI with CAM8 PMID:23204523; IPI with KLCR1 PMID:23204523; IPI with CAM1 PMID:23204523; IPI with UniProtKB:P0DH97 PMID:23204523; 1 more
- AT4G00870: enables, IPI with JAZ1 PMID:23935516; IPI with ATO PMID:28650476; IPI with U2AF35B PMID:28650476; IPI with AT3G24490 PMID:28650476
- AT4G26120: enables, IPI with NPR1 PMID:22699612
- AtPOT1b: enables, IPI with TRB1 PMID:15589838; IPI with TRB1 PMID:18387366
- AT2G16385: enables, IPI with GSO1 PMID:28104889; IPI with GSO2 PMID:28104889
- GLK2: enables, IPI with NAC6 PMID:23459204
- NUP1: enables, IPI with EER5 PMID:19843313; IPI with RAE1 PMID:21189294; IPI with AT4G11790 PMID:41206590
- AT3G11770: enables, IPI with AGO1, AGO10 PMID:28463111; IPI with AGO1 PMID:28463111; IPI with AGO10 PMID:28463111
- IRX3: enables, IPI with CESA4 PMID:19258017; IPI with IRX1 PMID:19258017; IPI with TED6 PMID:19383897; IPI with AT2G41770 PMID:27277162; 2 more
- AMP1: enables, IPI with AGO1 PMID:23622241
- SCC3: enables, IPI with AT4G26630 PMID:25387881; IPI with AT4G26630 (occurs in nucleus) PMID:25387881
- PRR9: enables, IPI with TOC1 PMID:14634162; IPI with BBX19 PMID:28650476; IPI with BBX18 PMID:28650476; IPI with NF-YC2 PMID:32612234; 1 more
- AT2G24330: enables, IPI with RHD3 PMID:32616662
- CDC20.3: enables, IPI with TRN1 PMID:20706207; IPI with AT3G11830 PMID:20706207; IPI with TCP-1 PMID:20706207; IPI with AT5G26360 PMID:20706207
- HXK1: enables, IPI with RPT5B PMID:17081979; IPI with RPT5B, VAB1 PMID:17081979; IPI with VAB1 PMID:17081979; IPI with ACT2 PMID:17965176; 2 more
- AT5G65480: enables, IPI with CLV1, BAM1 PMID:23776660
- CAM2: enables, IPI with UBP6 PMID:15987637; IPI with IQD20 PMID:23204523; IPI with IQD1 PMID:23204523
- OEP7: enables, IPI with AKR2 PMID:18193034
- MYB105: enables, IPI with TCP4 PMID:28650476; IPI with BRX PMID:32612234; IPI with SAD1 PMID:32612234
- AT1G21810: enables, IPI with AT4G24840 PMID:25541219
- AT5G19680: enables, IPI with TOPP3, TOPP1, TOPP9, TOPP5 PMID:32948668; IPI with TOPP4 PMID:32948668
- AT5G25440: enables, IPI with ZAR1, AT3G57750 PMID:30947022; IPI with UniProtKB:Q6VE93 (occurs in plasma membrane) PMID:30947022; IPI with AT3G57750 (occurs in plasma membrane) PMID:30947022; IPI with AT2G01210 (occurs in plasma membrane) PMID:30947022
- EX1: enables, IPI with CLPC1 PMID:35065075
- AT4G34270: enables, IPI with PP2A-1 PMID:29602224
- NAC050: enables, IPI with JMJ14 PMID:21798944; IPI with JMJ14 PMID:25578968; IPI with NAC052 PMID:25578968; IPI with JMJ14 PMID:26617990; 5 more
- CSN5A (COP9 signalosome 5A): enables, IPI with CSN6A PMID:11701877; IPI with CSN6A PMID:11742986; IPI with FUS6 PMID:12615944; IPI with CSN6A PMID:12615944; 2 more
- SYP42: enables, IPI with VPS45 PMID:10888666; IPI with VPS45 PMID:24556609
- CYP71A13 (cytochrome P450 family 71 polypeptide): enables, IPI with GRF2 PMID:19452453; IPI with PAD3 (occurs in endoplasmic reticulum lumen) PMID:31511315; IPI with GSTU4 PMID:31511315
- BEE2 (BR enhanced expression 2): enables, IPI with AT3G06590 PMID:21798944; IPI with IBH1 PMID:21798944; IPI with AT3G06590 PMID:28650476; IPI with TCP15 PMID:28650476; 5 more
- FT1: enables, IPI with GT18 PMID:25392066; IPI with XT2 PMID:25392066; IPI with MUR3 PMID:25392066; IPI with XXT5 PMID:25392066; 1 more
- MYC3: enables, IPI with JAZ1 PMID:20360743; IPI with PFT1 PMID:26258305; IPI with JAZ8 PMID:26258305; IPI with TIFY7 PMID:26258305; 3 more
- AGL97 (AGAMOUS-like 97): enables, IPI with MAF1 PMID:15805477
- NUC-L1: enables, IPI with EMB2777 PMID:27792779
- ATYKT62: enables, IPI with SYP41 PMID:15919093
- NF-YB11: enables, IPI with NF-YC10 PMID:25490919; IPI with NF-YC13 PMID:28650476; IPI with NF-YC10 PMID:28650476
- AT1G03890: enables, IPI with VSR1 PMID:40891502
- SKIP: enables, IPI with SR45 PMID:22942380
- ARF18: enables, IPI with AXR3 PMID:21734647; IPI with IAA34 PMID:21734647; IPI with IAA33 PMID:21734647; IPI with IAA18 PMID:22096563; 35 more
- FRS7: enables, IPI with NINJA PMID:32266972; IPI with AHL22 PMID:38346986
- HUA1: enables, IPI with HEN4 PMID:15310842; IPI with FLK PMID:25658099; IPI with PEP PMID:25658099
- AT2G43120: enables, IPI with XCP2 PMID:24947605; IPI with RD21A PMID:24947605; IPI with RD21B PMID:24947605
- AT2G18840: enables, IPI with AT1G09330 PMID:23832588; IPI with AT4G30260 PMID:23832588; IPI with AT5G16210 PMID:30552321; IPI with AT5G16210 PMID:39302180
- AT5G22890: enables, IPI with MYB73 PMID:32612234; IPI with COS1 PMID:32612234; IPI with BRX PMID:32612234
- HIR1: enables, IPI with HK2 PMID:18642946
- GRL: enables, IPI with PIR121 PMID:15294869; IPI with PIR121 PMID:15296760; IPI with PIR121 PMID:17267444
- WIH3: enables, IPI with WIH1 PMID:29272523; IPI with AT2G33520 PMID:29272523
- CUL2: enables, IPI with AT4G02740 PMID:12795696; IPI with FBW2 PMID:12795696
- AT2G19540: enables, IPI with DDB1B PMID:25358503; IPI with HSP90.1 PMID:25358503; IPI with DDB1A PMID:25358503
- RAD23B: enables, IPI with RAD4 PMID:29283431; IPI with HSL1 PMID:32612234
- SNRK2.9: enables, IPI with PIA1 PMID:37514328
- COI1: enables, IPI with SKP1 PMID:12172031; IPI with CUL1 PMID:12172031; IPI with AT5G42190 PMID:12172031; IPI with SKP1 PMID:12445118; 19 more
- PEX11E: enables, IPI with ARC5 PMID:20179140; IPI with FIS1B PMID:20179140
- AT2G23950: enables, IPI with AT1G51790 PMID:29320478; IPI with AT1G63430 PMID:29320478; IPI with AT2G23300 PMID:29320478; IPI with SRF8 PMID:29320478; 9 more
- AT5G65685: enables, IPI with AT4G32190, AT5G65685 PMID:32471861
- LOG2: enables, IPI with GDU1 PMID:22291198; IPI with GDU1 PMID:24036454
- AGL80: enables, IPI with AGL61 PMID:18599653; IPI with AGL61 PMID:18713950
- ATRAD17: enables, IPI with SNI1 PMID:24207055
- EIF2 BETA: enables, IPI with GRF2 PMID:19452453; IPI with MYB73 PMID:32612234
- TLP9: enables, IPI with XERICO PMID:16792696; IPI with SKP1, AT5G42190 PMID:25168737
- NAC090: enables, IPI with NAC095 PMID:28650476
- CLE45: enables, IPI with AT2G25790 PMID:23910659; IPI with BAM3 PMID:28607033
- UBC32: enables, IPI with PUB19 PMID:30193177
- MED21: enables, IPI with HUB1 PMID:19286969; IPI with TPL PMID:34075876
- YY1: enables, IPI with AT2G22370 PMID:24451981
- OLEO1: enables, IPI with AT3G19920 PMID:40373051
- RALF1: enables, IPI with FER PMID:24458638
- CRK36: enables, IPI with ARCK1 PMID:22225700
- LBD13 (LOB domain-containing protein 13): enables, IPI with LBD4 PMID:21798944; IPI with ASL5 PMID:28650476; IPI with ERF12 PMID:28650476; IPI with LOB PMID:28650476; 3 more
- OASC: enables, IPI with SERAT2;2 PMID:11168407; IPI with SERAT2;2 PMID:12063244; IPI with GRF2 PMID:19452453; IPI with SERAT2;2 PMID:22325778
- KIN2: enables, IPI with AT4G26630 PMID:25387881
- BIM1: enables, IPI with BES1 PMID:15680330; IPI with PHV PMID:18830673; IPI with DRNL PMID:18830673; IPI with ESR1 PMID:18830673; 19 more
- TOC64-V (translocon at the outer membrane of chloroplasts 64-V): enables, IPI with UniProtKB:O80413 PMID:17981999; IPI with UniProtKB:Q07185 PMID:17981999; IPI with UniProtKB:Q7DM06 PMID:17981999; IPI with UniProtKB:Q9LHE5 PMID:17981999
- EXO70C2 (exocyst subunit exo70 family protein C2): enables, IPI with ROH1 PMID:28356503; IPI with ROH1 PMID:33519861; IPI with AT1G74450 PMID:33519861
- ARF1A1C: enables, IPI with MYB77 PMID:17675404; IPI with AGD5 PMID:21105926; IPI with UniProtKB:Q57530 PMID:21156810
- DCAF1: enables, IPI with CUL4 PMID:18552200; IPI with DDB1A PMID:18552200
- ATAF2: enables, IPI with HK1 PMID:18642946; IPI with AT1G63480 PMID:24218605; IPI with ESC PMID:24218605; IPI with AT4G29100 PMID:28650476
- ERS: enables, IPI with GRF2 PMID:19452453
- EMB1691: enables, IPI with MTA PMID:28503769; IPI with AT5G01160 PMID:28503769; IPI with EMB2016 PMID:28503769
- CYP86A2: enables, IPI with GRF2 PMID:19452453
- AT5G63710: enables, IPI with AT1G63430 PMID:29320478; IPI with MEE39 PMID:29320478; IPI with RHS16 PMID:29320478; IPI with AT4G37250 PMID:29320478; 14 more
- PI4K GAMMA 4: enables, IPI with UFD1 PMID:17880284
- PLDALPHA1: enables, IPI with GP ALPHA 1 PMID:14594812; IPI with RGS1 PMID:26935351
- SPL: enables, IPI with AFO PMID:10465788; IPI with INO PMID:15299139; IPI with AFO PMID:15299139; IPI with YAB3 PMID:15299139; 6 more
- BBX21: enables, IPI with HY5 (occurs in nucleus) PMID:17965270; IPI with HY5 PMID:21632973; IPI with AT5G47060 PMID:24901469; IPI with HY5 (occurs in nucleus) PMID:28650476
- TFL2: enables, IPI with RING1A PMID:19097900; IPI with TIL1 PMID:19947980; IPI with LIF2 PMID:21304947; IPI with MSI1 PMID:23778966; 10 more
- AT2G28130 (actin protein 2/3 complex subunit-like protein): enables, IPI with SNI1 PMID:24207055
- BLH7: enables, IPI with KNAT1 PMID:15781858; IPI with KNAT3 PMID:15781858; IPI with KNAT6 PMID:15781858; IPI with KNAT1 PMID:21798944; 3 more
- AT4G33890: enables, IPI with HAG1 PMID:33737195
- AT5G40340: enables, IPI with AT4G26630 PMID:25387881; IPI with FVE PMID:25600937; IPI with FVE PMID:29314758; IPI with NFC5 PMID:29314758; 1 more
- ROP10: enables, IPI with SPK1 PMID:18308939
- TOM20-3: enables, IPI with NAC089 PMID:21798944
- AT1G67930: enables, IPI with AT1G73430 PMID:27448097; IPI with AT1G31780 PMID:27448097; IPI with AT5G11980 PMID:27448097; IPI with EYE PMID:27448097
- BOP1: enables, IPI with PAN PMID:15805484; IPI with BZR1 PMID:25663622
- MRLK: enables, IPI with AT3G47580 PMID:29320478
- AT4G19045: enables, IPI with SIK1 PMID:26685188; IPI with MOB1-like PMID:31862839
- IPT4: enables, IPI with RGA1 PMID:32612234
- CCA1: enables, IPI with CKB3 PMID:10535927; IPI with CKB3 PMID:14978263; IPI with CKA1 PMID:14978263; IPI with AT3G13670 PMID:28790150; 4 more
- AT1G64210: enables, IPI with AT2G02780 PMID:29320478; IPI with AT2G24230 PMID:29320478; IPI with RHS16 PMID:29320478; IPI with AT5G10290 PMID:29320478; 14 more
- AT3G13820: enables, IPI with AT5G42190 PMID:23166809
- AT5G58620: enables, IPI with MPK6 PMID:31628867; IPI with MPK3 PMID:31628867; IPI with PAB2 PMID:31628867
- AT1G05340: enables, IPI with WIH1 PMID:29272523; IPI with AT2G33520 PMID:29272523
- AGL82: enables, IPI with MEE14 PMID:26462908
- AT1G29800: enables, IPI with ATG8D PMID:37008475; IPI with ATG8F PMID:37008475; IPI with APG8A PMID:37008475
- AGL72: enables, IPI with AGL6 PMID:35790878
- TPX2: enables, IPI with AUR1 PMID:22150830
- CIPK8: enables, IPI with CBL1 PMID:14730064; IPI with CBL9 PMID:14730064; IPI with CBL1 PMID:32612234; IPI with CBL9 PMID:32612234
- FEI1: enables, IPI with AT2G02780 PMID:29320478; IPI with AT1G17230 PMID:29320478
- HTA9: enables, IPI with CDPK2 PMID:19130088
- LPAT2: enables, IPI with GPAT9 PMID:26586834; IPI with TAG1 PMID:26586834
- HAB2: enables, IPI with PYL13 PMID:24165892; IPI with PYL7 PMID:32612234; IPI with RCAR1 PMID:32612234; IPI with PYL10 PMID:32612234; 3 more
- EXO70F1: enables, IPI with AT1G18740 PMID:35249253
- HUB1: enables, IPI with MED21 PMID:19286969; IPI with AT3G01435 PMID:21798944; IPI with PLP6 PMID:32612234; IPI with KNAT1 PMID:32612234; 10 more
- RIC5: enables, IPI with ROP1 PMID:11752391; IPI with AT3G03140 PMID:29330200
- IAA18 (indole-3-acetic acid inducible 18): enables, IPI with NPH4 PMID:18505759; IPI with ARF19 PMID:18505759; IPI with IAA16 PMID:21734647; IPI with IAA20 PMID:21734647; 48 more
- AFP2: enables, IPI with TPL PMID:20360743
- PTI1-4: enables, IPI with MPK3 PMID:21276203; IPI with MPK6 PMID:21276203; IPI with AGC2-1 PMID:21276203; IPI with AT3G17410 PMID:35388459; 3 more
- BZIP24: enables, IPI with UniProtKB:Q8LBK6 PMID:21798944
- IKU2: enables, IPI with RHS16 PMID:29320478; IPI with RLK902 PMID:29320478
- FRA1: enables, IPI with KLCR2, KLCR1 PMID:32487563
- AT3G04210: enables, IPI with MOS6 PMID:28901644; IPI with RPS5 PMID:33982335
- AT5G11710 (ENTH/VHS family protein): enables, IPI with VSR1 PMID:16905657; IPI with AT3G11130 PMID:16905657; IPI with GAMMA-ADAPTIN 1 PMID:16905657; IPI with SGR4 PMID:16905657
- rbcL: enables, IPI with AT3G47650 PMID:29217567; IPI with AT2G47970 PMID:35417702; IPI with UFD1 PMID:35417702
- AT3G55240: enables, IPI with GPRI1, GLK2 PMID:38191552
- AT1G07500: enables, IPI with CKS2 PMID:20706207; IPI with CDC2 PMID:20706207
- MBD02: enables, IPI with HAT3.1 PMID:21798944; IPI with IAA10 PMID:21798944; IPI with AT5G28040 PMID:28650476; IPI with AT4G35610 PMID:28650476; 7 more
- AT4G18950: enables, IPI with TOPP4 PMID:28358053; IPI with AT4G14480 PMID:28358053; IPI with PHOT1 PMID:28358053
- LZF1: enables, IPI with HY5 (occurs in nucleus) PMID:18796637
- AT5G62610: enables, IPI with AT1G09250 PMID:28650476; IPI with AT3G57800 PMID:28650476; IPI with AT2G14760 PMID:28650476; IPI with AT5G50915 PMID:28650476; 2 more

Identifier: GO:0005515
Synonyms: protein amino acid binding
Parent terms: is a binding
Child terms with annotated genes: SNARE binding (74); signaling receptor binding (118); calmodulin binding (188); profilin binding (2); cytoskeletal protein binding (357); transcription factor binding (44); phytochrome binding (4); enzyme binding (368); protein domain specific binding (98); clathrin binding (46); cyclin binding (2); GTP-dependent protein binding (3); heat shock protein binding (43); translation initiation factor binding (16); ubiquitin-like protein binding (90); GTPase activating protein binding (1); histone binding (98); identical protein binding (444); proteoglycan binding (1); phosphatidylinositol 3-kinase binding (2); S100 protein binding (1); dynein intermediate chain binding (3); virion binding (1); protein dimerization activity (722); calcium-dependent protein binding (1); protein kinase A binding (5); protein-folding chaperone binding (52); phosphoprotein binding (18); misfolded protein binding (3); translation elongation factor binding (3); preprotein binding (3); cullin family protein binding (28); modification-dependent protein binding (28)
